regulation of endosome size
Canis lupus familiaris, Gene Ontology annotations

Any process that modulates the volume of an endosome, a membrane-bounded organelle that carries materials newly ingested by endocytosis.

Identifier: GO:0051036
Parent terms: is a regulation of vesicle size
Aspect: biological process
Evidence codes: IEA electronic annotation

Genes annotated directly (2):
- ALS2 (alsin Rho guanine nucleotide exchange factor ALS2): involved in, IEA
- RAB5A (RAB5A, member RAS oncogene family): involved in, IEA
